Leptin
Rattus norvegicus, Institute of Bioinformatics, Enrichment Map gene sets

Note: members projected from human orthologs

Genes (26):
Egfr, Grb2, Irs1, Irs2, Itgav, Jak2, Jak3, Khdrbs1, Lep, Lepr, Mapk1, Mapk14, Mapk3, Ncoa3, Pde3a, Pik3r1, Pik3r2, Prkcd, Prkce, Ptk2, Ptpn11, Rps6, Slc2a4, Socs7, Sp1,
Stat3
